GO term: zymogen activation
Species: Drosophila melanogaster
Database: Gene Ontology annotations
Description: The proteolytic processing of an inactive enzyme to an active form.
Identifier: GO:0031638
Synonyms: zymogen activation by proteolytic cleavage
Parent terms: is a protein processing
Aspect: biological process
Evidence codes: IDA direct assay; IMP mutant phenotype

Genes annotated directly (8):
- CG40160 (uncharacterized protein): involved in, IDA PMID:37781370
- CG5390 (uncharacterized protein): involved in, IDA PMID:37781370
- CtsK1 (Cathepsin K1): involved in, IDA PMID:29452635
- Dronc (Death regulator Nedd2-like caspase): involved in, IDA PMID:16446367; IMP PMID:16446367
- gd (gastrulation-defective): involved in, IMP PMID:11296245; IMP PMID:20638387; IMP PMID:22578419
- ndl (nudel): involved in, IMP PMID:11296245; IMP PMID:20638387; IMP PMID:9735365
- Sems (Seminase): involved in, IMP PMID:22253601
- snk (snake): involved in, IMP PMID:11296245
